Epsilonpolyomavirus bovis: curated Gene Ontology annotations
Source: UniProt-GOA
Evidence codes: ISS sequence or structural similarity

3'-5' DNA helicase activity (molecular function, GO:0043138)
- P24851 (Large T antigen): enables, ISS

ATP hydrolysis activity (molecular function, GO:0016887)
- P24851: enables, ISS

host cell nucleus (cellular component, GO:0042025)
- P24852 (Small t antigen): located in, ISS
- P24851: located in, ISS
- P24848 (Major capsid protein VP1): located in, ISS
